Gene list: cranial nerve malignant neoplasm
Species: Homo sapiens
Database: Harmonizome dataset DISEASES Text-mining Gene-Disease Association Evidence Scores
Set type: disease
Association: gene-disease associations from automated text-mining of biomedical literature
Measurement: association by text-mining

Genes (56):
ENO2, SYP, CD99, RIC8B, AVP, CNGA2, CHGA, SCRT1, SIN3B, SSR2, FLII, CNN1, BACH1, SSTR2, SERPINB3, POMC, CD6, EWSR1, GFAP, ASCL1, COPA, SST, PTGER4, GDF6, TAGLN,
NCAM1, NLRC4, TMTC1, FRS2, OSCAR, RBFOX3, B3GAT1, CALB2, NGFR, PTPRC, SMUG1, CRH, MLANA, KRT1, MAP2, KRT5, TH, FGFR1, MN1, MYCN, CYLD, TOP3A, CENPV, GAP43, GLI2,
PER3, KRT20, DCXR, PGRMC1, MB, PDLIM7
